GO term: ribonucleoprotein granule
Species: Sus scrofa
Database: Gene Ontology annotations
Description: A non-membranous macromolecular complex containing proteins and translationally silenced mRNAs. RNA granules contain proteins that control the localization, stability, and translation of their RNA cargo. Different types of RNA granules (RGs) exist, depending on the cell type and cellular conditions.
Identifier: GO:0035770
Synonyms: mRNP granule; RNP granule
Parent terms: is a intracellular membraneless organelle; is a supramolecular complex
Child terms with annotated genes: cytoplasmic ribonucleoprotein granule (170); nuclear ribonucleoprotein granule (334)
Aspect: cellular component
Further genes annotated only to more specific terms: 490
Evidence codes: IBA biological aspect of ancestor; IEA electronic annotation

Genes annotated directly (5):
- FASTKD5 (FAST kinase domains 5): is active in, IBA | located in, IEA
- FASTKD1 (FAST kinase domains 1): is active in, IBA
- FASTKD4 (FASTK mitochondrial RNA regulator 4): is active in, IBA
- FASTKD3 (FAST kinase domains 3): is active in, IBA
- FASTKD2 (FAST kinase domains 2): is active in, IBA | located in, IEA

Genes annotated directly: located in, IEA (9):
DDX28, DHX30, FXR1, GRSF1, HNRNPL, RPUSD3, RPUSD4, TDRD7, TRUB2
